Disease: Thanatophoric dysplasia, type 2
Species: Homo sapiens
Database: DisGeNET, all sources
UMLS: C1300257
Class: Disease or Syndrome

Score 0.3 or more (1):
FGFR3

Score below 0.1, mostly text-mined (10):
- STAT1 (signal transducer and activator of transcription 1)
- APOC3 (apolipoprotein C3)
- CTNNB1 (catenin beta 1)
- DPP4 (dipeptidyl peptidase 4)
- FGF2 (fibroblast growth factor 2)
- FGF13 (fibroblast growth factor 13)
- LMAN1 (lectin, mannose binding 1)
- OPA1 (OPA1 mitochondrial dynamin like GTPase)
- MAPK3 (mitogen-activated protein kinase 3)
- HDAC6 (histone deacetylase 6)
